Lymphoma Mantle-Cell
Homo sapiens, miEAA, MNDR precursor

microRNAs (136):
hsa-let-7a-1, hsa-let-7a-2, hsa-let-7a-3, hsa-let-7f-1, hsa-let-7f-2, hsa-mir-1-1, hsa-mir-1-2, hsa-mir-101-1, hsa-mir-101-2, hsa-mir-103a-1, hsa-mir-103a-2, hsa-mir-103b-1, hsa-mir-103b-2, hsa-mir-105-1, hsa-mir-105-2, hsa-mir-1184-1, hsa-mir-1233-1, hsa-mir-1233-2, hsa-mir-124-1, hsa-mir-124-2, hsa-mir-124-3, hsa-mir-125b-1, hsa-mir-125b-2, hsa-mir-128-1, hsa-mir-128-2,
hsa-mir-1285-1, hsa-mir-1285-2, hsa-mir-129-1, hsa-mir-129-2, hsa-mir-1302-1, hsa-mir-1302-2, hsa-mir-1302-3, hsa-mir-1302-4, hsa-mir-1302-5, hsa-mir-1302-6, hsa-mir-1302-7, hsa-mir-1302-8, hsa-mir-133a-1, hsa-mir-133a-2, hsa-mir-135a-1, hsa-mir-135a-2, hsa-mir-138-1, hsa-mir-138-2, hsa-mir-151a, hsa-mir-153-1, hsa-mir-153-2, hsa-mir-16-2, hsa-mir-181a-1, hsa-mir-181a-2, hsa-mir-181b-1,
hsa-mir-181b-2, hsa-mir-194-1, hsa-mir-194-2, hsa-mir-196a-1, hsa-mir-196a-2, hsa-mir-1972-1, hsa-mir-199a-1, hsa-mir-199a-2, hsa-mir-19b-2, hsa-mir-203a, hsa-mir-218-1, hsa-mir-218-2, hsa-mir-24-1, hsa-mir-24-2, hsa-mir-29b-1, hsa-mir-29b-2, hsa-mir-30c-1, hsa-mir-30c-2, hsa-mir-3130-1, hsa-mir-3130-2, hsa-mir-3179-1, hsa-mir-3179-2, hsa-mir-3179-3, hsa-mir-320b-1, hsa-mir-320b-2,
hsa-mir-320c-1, hsa-mir-320c-2, hsa-mir-320d-1, hsa-mir-320d-2, hsa-mir-329-1, hsa-mir-329-2, hsa-mir-371a, hsa-mir-376a-1, hsa-mir-376a-2, hsa-mir-378d-1, hsa-mir-378d-2, hsa-mir-450a-1, hsa-mir-450a-2, hsa-mir-451a, hsa-mir-486-1, hsa-mir-509-1, hsa-mir-509-2, hsa-mir-509-3, hsa-mir-512-1, hsa-mir-512-2, hsa-mir-513a-1, hsa-mir-513a-2, hsa-mir-514a-1, hsa-mir-514a-2, hsa-mir-514a-3,
hsa-mir-515-1, hsa-mir-515-2, hsa-mir-516a-1, hsa-mir-516a-2, hsa-mir-516b-1, hsa-mir-516b-2, hsa-mir-518a-1, hsa-mir-518a-2, hsa-mir-519a-1, hsa-mir-519a-2, hsa-mir-521-1, hsa-mir-521-2, hsa-mir-526a-1, hsa-mir-526a-2, hsa-mir-548a-1, hsa-mir-548a-2, hsa-mir-548a-3, hsa-mir-548d-1, hsa-mir-548d-2, hsa-mir-550a-1, hsa-mir-550a-2, hsa-mir-550a-3, hsa-mir-550b-1, hsa-mir-550b-2, hsa-mir-663a,
hsa-mir-664a, hsa-mir-7-1, hsa-mir-7-2, hsa-mir-7-3, hsa-mir-9-1, hsa-mir-9-2, hsa-mir-9-3, hsa-mir-92a-2, hsa-mir-941-1, hsa-mir-941-3, hsa-mir-941-4
